Organism: Homo sapiens
Source: miEAA, miRPathDB GO Biological process mature

microRNAs (25):
hsa-miR-124-3p hsa-miR-125b-5p hsa-miR-126-3p hsa-miR-132-3p hsa-miR-138-5p hsa-miR-140-5p hsa-miR-145-5p hsa-miR-15a-5p hsa-miR-182-5p hsa-miR-183-5p hsa-miR-199a-5p hsa-miR-200a-3p hsa-miR-21-5p hsa-miR-218-5p hsa-miR-27a-3p hsa-miR-324-5p hsa-miR-331-3p hsa-miR-34c-3p hsa-miR-376c-3p hsa-miR-4272 hsa-miR-4700-5p hsa-miR-491-5p hsa-miR-744-5p hsa-miR-9-5p hsa-miR-96-5p

microRNA set: regulation of canonical Wnt signaling pathway
